Harlequin ichthyosis
Homo sapiens, Enrichr library Rare Diseases AutoRIF ARCHS4 Predictions

Set type: genes associated with a disease
Resource: https://amp.pharm.mssm.edu/geneshot/

Genes (200):
SACK1H, PSAPL1, C1orf116, DEFB4B, SPSB1, KCNK7, SBNO2, GJB5, KCTD11, SACK1C, LCE1E, KRT2, GJB3, SPRR2B, CALML5, MAPK13, PLA2G4E, DMKN, GJB4, LCE2A, PLA2G2F, S100A14, IL37, SULT2B1, PGLYRP4,
KRT14, TMBIM1, TMEM63B, KRT6B, COL17A1, SLC10A6, RP1-20N18.10, CTC-518B2.8, KLF5, NUCB1, IL20RB, PGLYRP3, IVL, EVPL, POF1B, KRT6A, GPR87, SERINC2, KRT16, S100A7, DSG1, EPS8L1, BPIFC, ALOX12B, RARG,
LYPD3, DSC1, LORICRIN, TBC1D2, CLCA2, DUOXA1, A2ML1, SERPINB13, SERPINB12, PNLIPRP3, LGALS7B, PLXNB2, TP63, FLG, KPRP, TICAM1, FLG2, CAST, GRINA, SERPINB5, LCE3D, LCE2B, LCE2D, AQP3, ANXA8L1,
BCL3, TOM1, DSG3, MGAT1, FOXN1, PERP, ARHGEF37, ITPKC, SACK1B, LCE1B, SERPINA12, IL36G, ADAM15, GJB6, DSP, CDSN, TRIM25, PKP1, SLURP1, WFDC5, ZNF750, PLEKHM2, RXRA, SPRR1A, SPRR2E,
CRYBG2, MICALL1, NECTIN1, KLK5, CEBPB, CLDN1, RNF39, KRT5, GJB2, LY6G6C, LAD1, KLK7, JUP, IL36RN, LCE1F, LCE2C, LRP10, LGALS7, SFN, SNX33, KRT1, CNOT12, S100A11, HR, CSTA,
CLTB, PPL, CAPNS2, NCCRP1, MAP3K6, CASP14, SPRR2D, SPINK5, SPRR2F, CERS3, ABCA12, IRF6, ANXA11, KRT17, KRT10, PLA2G4F, KPLCE, IFFO2, TRIM29, TGM1, NIPAL4, MINK1, SBSN, TGM3, KLK13,
DSC3, CWH43, AHNAK2, LAMP1, S100A7A, ASPRV1, SACK1G, LCE1A, SPRR2A, NIBAN2, CALML3, KRT77, ALDH3B2, CHMP4B, ADGRF4, CNFN, FURIN, SPRR2G, CRCT1, CAPN1, ALOXE3, KRT6C, METRNL, KRTDAP, MAPKAPK2,
FOSL2, TJP2, LCE1C, TMEM127, PPARD, CREG1, DSC2, DEFB4A, PI3, SQOR, GRN, RHCG, LCE6A, SPRR1B, TACSTD2, ZC3H12A, SCEL, TMEM86A, LY6D, GRHL3, NDRG1, SDC1, ZDHHC5, PKP3, ALS2CL
